RKI-1447
Homo sapiens, DGIdb

Targets (8):
- MYLK (myosin light chain kinase): inhibitor; GuideToPharmacology
- CDC42BPA (CDC42 binding protein kinase alpha): inhibitor; GuideToPharmacology
- ROCK1 (Rho associated coiled-coil containing protein kinase 1): inhibitor; GuideToPharmacology
- PAK1 (p21 (RAC1) activated kinase 1): inhibitor; GuideToPharmacology
- ROCK2 (Rho associated coiled-coil containing protein kinase 2): inhibitor; GuideToPharmacology
- LIMK1 (LIM domain kinase 1): inhibitor; GuideToPharmacology
- DMPK (DM1 protein kinase): inhibitor; GuideToPharmacology
- PKN1 (protein kinase N1): inhibitor; GuideToPharmacology
